PMC3898078-1471-2164-15-40.pdf-9-RPS6KA4 RPS6KA4
Homo sapiens, Enrichr library Rummagene kinases

Study: PMC3898078
Set type: gene sets mined from supplementary tables of open-access papers
Resource: https://rummagene.com/

Genes (25):
VWA8, PEAR1, CYLC1, SOWAHA, TMED6, APOBEC4, PERM1, RASGEF1A, HYOU1, CCDC159, PLEK, PIP, ELMOD3, SLF2, LY9, OLFML1, IFIT2, PAGR1, EMID1, RGS3, GCA, CRP, MPDZ, VPS50, TAGLN3
